# HOXD12

Organism: Homo sapiens
Source: Harmonizome dataset Pathway Commons Protein-Protein Interactions
Set type: interacting protein
Association: protein-protein associations from low-throughput or high-throughput protein-protein interaction data
Measurement: association by data aggregation

homeobox D12. This gene belongs to the homeobox family of genes. The homeobox genes encode a highly conserved family of transcription factors that play an important role in morphogenesis in all multicellular organisms. Mammals possess four similar homeobox gene clusters, HOXA, HOXB, HOXC and HOXD, located on different chromosomes, consisting of 9 to 11 genes arranged in tandem. This gene is one of several homeobox HOXD genes located in a cluster on chromosome 2. Deletions that remove the entire HOXD gene cluster or the 5' end of this cluster have been associated with severe limb and genital abnormalities. The exact role of this gene has not been determined. [provided by RefSeq, Jul 2008] (NCBI Entrez Gene Database, 3238)

Genes (7):
MEIS1 MAF MAFK MAFG CREBBP MAFF MAFB

Link: http://www.ncbi.nlm.nih.gov/gene/3238
